Disease: immunodeficiency 95
Species: Danio rerio
Database: Alliance of Genome Resources disease annotations
Description: A primary immunodeficiency disease that is characterized by the onset of recurrent and severe viral respiratory infections in infancy or early childhood and that has material basis in homozygous loss-of-function mutation in the IFIH1 gene on chromosome 2q24.
Identifier: DOID:0061065
Synonyms: IMD95
Parent terms: is a autosomal recessive disease; is a primary immunodeficiency disease
Evidence codes: IEA electronic annotation

Associated genes (1):
- ifih1 (interferon induced with helicase C domain 1): implicated via orthology, IEA based on IFIH1 (Hsa)
